Organism: Drosophila melanogaster
Source: Alliance of Genome Resources disease annotations
Evidence codes: IEA electronic annotation

Associated genes (1):
- CG30022 (uncharacterized protein): implicated, CEA (TI{KozakGAL4}CG30022<CR70148-KO-kG4>) PMID:38416643 | implicated via orthology, IEA based on ETHE1 (Hsa), Ethe1 (Mmu)

Disease: ethylmalonic encephalopathy
A mitochondrial metabolism disease that is characterized by neurodevelopmental delay and regression, prominent pyramidal and extrapyramidal signs, recurrent petechiae, orthostatic acrocyanosis, and chronic diarrhea; it has material basis in homozygous or compound heterozygous mutation in the ETHE1 gene, which encodes a mitochondrial matrix protein, on chromosome 19q13.
Identifier: DOID:0060640
Synonyms: EE; encephalopathy, petechiae, and ethylmalonic aciduria; Epema Syndrome; syndrome of encephalopathy, petechiae, and ethylmalonic aciduria
Parent terms: is a mitochondrial metabolism disease
